# SKA-31

Organism: Homo sapiens
Source: DGIdb

Targets (4):
- KCNN4 (potassium calcium-activated channel subfamily N member 4): activator; GuideToPharmacology
- KCNN3 (potassium calcium-activated channel subfamily N member 3): activator; GuideToPharmacology
- KCNN2 (potassium calcium-activated channel subfamily N member 2): activator; GuideToPharmacology
- KCNN1 (potassium calcium-activated channel subfamily N member 1): activator; GuideToPharmacology
